Organism: Homo sapiens
Source: Enrichr library Azimuth Cell Types 2021
Set type: marker genes of a cell type
Resource: https://azimuth.hubmapconsortium.org/

Genes (10):
FGFBP2, NKG7, PRF1, GNLY, KLRF1, TRDC, TYROBP, SPON2, GZMB, FCER1G

Set: CD56-dim Natural Killer CL0000939
